Transcription factor: ZNF408 (zinc finger protein 408)
Species: Homo sapiens
Database: ChEA3 tissue library, heart
Content: genes co-expressed with the factor in samples of this tissue

Co-expressed genes (300):
YIF1B, SLC66A1, B4GALT2, RPUSD1, GFUS, ZFPL1, TMEM198, NCLN, ZNF668, B3GAT3, SWI5, SMPD2, DDX49, MED26, AGTRAP, ITPA, TRAPPC14, EIF5A, G6PC3, TMEM208, SLC75A1, PSMD3, BAK1, RIC8A, CHMP1A,
GPR137, WDR46, KPTN, DPH2, ARL16, TMEM115, TMEM150A, ZMYND19, AP2S1, DPM2, AKT1S1, GPX1, CD320, ATG4B, BYSL, SNAPC2, BABAM1, TPD52L2, BRMS1, PTDSS2, TBCC, FKBPL, LMAN2, FBXL6, GSS,
MAPK7, PSMB5, SPHK2, B4GALT3, BCAP31, TRMT61A, SLC52A2, OXLD1, R3HDM4, GIPC1, YKT6, SIRT7, RFNG, MOSPD3, MOGS, FBXW9, NFKBIL1, FDX2, COASY, ACD, SPATA2L, CCDC71, TPRA1, CCDC51, GPR108,
VARS1, AAR2, TADA3, CTU2, BOP1, SIRT6, YIF1A, MAP1S, NHP2, TBCB, TBL3, PPP4C, PEPD, TRMT2A, ARFIP2, RHBDD3, STX5, BORCS8-MEF2B, PISD, PEF1, SLC39A1, NCDN, ABHD12, VKORC1, ATAD3A,
UBALD1, LMF2, IFI27L1, CENPT, GMPPA, TRAF7, PEX16, SUPT5H, SPRN, YDJC, ZDHHC16, SPATC1L, MAP2K2, CCDC137, WRAP73, NOC2L, EIF3I, PYCR3, COMMD5, NMRAL1, ERI3, SDF4, KATNB1, SRM, SEC24C,
MVB12A, RBM42, NAT9, B9D2, PNKP, DRG2, TAF6L, SURF2, KLF16, ATP13A1, FTSJ1, MGAT4B, NDOR1, MLST8, SKIC2, PUF60, GNB2, DXO, RNF113A, PPP1CA, KCTD17, AGPAT1, SHKBP1, GRINA, TAF6,
ELP6, CDK5, PSMD13, ZNF598, CLPP, BOLA2B, UBL7, FKBP8, ARMC6, DRAP1, MANBAL, PFN1, CYB561D2, PRELID1, LRRC42, SNX17, FAM32A, SLC39A7, AAMP, TMEM250, LZTR1, KCTD5, LAGE3, LRRC14, ARHGDIA,
SLC35B2, SSH3, FBXL12, SCAF1, TSPAN17, PPP1R14B, RGS19, MPG, CANT1, MSTO2P, VPS25, CCM2, SCAMP4, SPSB2, INTS5, FARSA, ATP6AP1, CFAP119, RNF181, SIGMAR1, PI4K2A, PIH1D1, SLC39A3, RHOG, RABGGTA,
MED15, MPV17L2, DHX16, CIDECP1, FRMD8, SLC27A4, UNC45A, ARF5, PES1, ZDHHC8, LIME1, SEC13, TRPC4AP, AGAP3, SERTAD3, NAA10, PRPF19, MYDGF, AP2A1, TMEM86B, DDA1, AP5Z1, SLC12A9, DNAL4, PGAP6,
XKR8, HGH1, TAX1BP3, UBAC2, TMEM222, IP6K1, VAT1, TRABD, TBC1D13, B4GALT7, ZNF777, RETREG2, SMPD4, RAB40C, REXO1, RHOC, EDEM2, CARD19, TSSC4, ZYX, DCUN1D5, NOSIP, PHF23, CTDP1, DPP3,
SLC61A1, POP7, RBCK1, NECTIN2, NCKAP5L, MRPL43, SLC25A1, USP20, PAOX, MRPL49, REXO4, FAAP100, INF2, C1orf159, REEP4, SLC45A3, PIP5K1C, POLL, SCAMP2, VPS18, HDAC10, TMED9, SLC35C1, TFE3, ZC3H3,
LYPLA2, SGSH, PSMB4, RABAC1, HARS1, GLI4, PRAF2, CDIPT, ZDHHC12, ATP6V0B, ZNF580, DOLK, MEPCE, ABCD1, AKR7A2, FAM50A, TRIP6, RRS1, PIDD1, GRB2, PIP4P1, C11orf98, GDI1, TMEM214, DGKQ
